microRNA set: positive regulation of SMAD protein signal transduction (GO:0060391)
Species: Mus musculus
Database: miEAA, GO Annotations indirect mature

microRNAs (48):
- mmu-miR-329-3p
- mmu-miR-7a-5p
- mmu-miR-501-5p
- mmu-miR-29b-2-5p
- mmu-let-7b-5p
- mmu-miR-146b-5p
- mmu-miR-106a-5p
- mmu-miR-362-3p
- mmu-miR-124-3p
- mmu-miR-297a-5p
- mmu-miR-1897-5p
- mmu-miR-93-5p
- mmu-miR-15a-5p
- mmu-miR-26a-5p
- mmu-miR-301b-3p
- mmu-miR-340-5p
- mmu-miR-106b-5p
- mmu-miR-687
- mmu-miR-129-5p
- mmu-miR-3072-3p
- mmu-miR-23b-3p
- mmu-miR-24-3p
- mmu-miR-466n-3p
- mmu-miR-20a-5p
- mmu-miR-370-3p
- mmu-miR-130b-3p
- mmu-miR-541-5p
- mmu-miR-466f-3p
- mmu-miR-378b
- mmu-miR-27a-3p
- mmu-miR-425-5p
- mmu-miR-181b-5p
- mmu-miR-17-5p
- mmu-miR-758-3p
- mmu-miR-146a-5p
- mmu-miR-466q
- mmu-miR-29b-3p
- mmu-miR-669m-3p
- mmu-miR-140-5p
- mmu-miR-27b-3p
- mmu-miR-503-5p
- mmu-miR-122-5p
- mmu-miR-467f
- mmu-miR-324-3p
- mmu-miR-375-3p
- mmu-miR-362-5p
- mmu-miR-669c-3p
- mmu-miR-9-5p
